Organism: Xenopus laevis
Source: Gene Ontology annotations
Aspect: molecular function
Evidence codes: IEA electronic annotation

Genes annotated directly: enables, IEA (10):
slc4a1.L, slc4a1.S, slc4a2.S, slc4a3.L, slc4a4.L, slc4a4.S, slc4a7.L, slc4a7.S, slc4a8.S, slc4a9.L

Further genes annotated to more specific terms (7):
clcn3.L, slc37a2.S, slc25a24.S, clcn7.L, slc25a24.L, slc37a2.L, clcn3.S

GO term: solute:inorganic anion antiporter activity
Enables the transfer of a solute or solutes from one side of a membrane to the other according to the reaction: inorganic anion(out) + solute(in) = inorganic anion (in) + solute(out).
Identifier: GO:0005452
Synonyms: inorganic anion exchanger activity
Parent terms: is a antiporter activity
Child terms with annotated genes: organophosphate:phosphate antiporter activity (4); chloride:proton antiporter activity (3); chloride:bicarbonate antiporter activity (1)
